Organism: Homo sapiens
Source: Harmonizome dataset CTD Gene-Disease Associations
Set type: disease
Association: gene-disease associations by manual literature curation
Measurement: association by literature curation

Genes (1645):
CYP19A1, CGA, CCND2, IGFBP5, AKT1, FSHB, ESR1, LHB, VEGFA, SOD1, CCND1, SOD2, IGF1, BAX, ODC1, FOS, ACTB, CYP1A1, PCNA, EPHX1, GCLC, GADD45G, LHCGR, MKI67, IER3,
PI4K2B, TP53, DAPK1, EGFR, CDKN1A, VIM, GPX3, MAPK8, NR3C1, STAR, GHR, BTG2, ORM1, IGF1R, BCL2, CDKN1C, CXCL12, ESR2, CP, EGR1, IL1B, ICAM1, HMOX1, PDGFA, CAT,
MAPK3, HSD11B1, RAD51, S100A8, MAPK1, TNF, HSD11B2, MAPK11, CYP11A1, KLF5, E2F3, TGFB1, GJA1, AR, HPRT1, CLU, DNMT1, KRT8, ANXA1, CYP1B1, TGFB2, RELA, HSP90B1, FABP3, MCM5,
CCNB1, XIST, CDK4, JUN, CASP3, CDH1, CXCR4, UNG, LCN2, MYC, BCL2L1, S100A6, ID2, FOXP1, RBBP4, C3, GSN, GSTP1, SELENOP, NR1I3, STAT3, FOSL1, NRP1, HSP90AA1, IL2,
CDH2, ZFP36, HSPE1, EEF2, MAPK14, HSD17B7, NFIX, NFE2L2, DNAJB1, INHBA, HIPK2, S100G, PRLR, HSD3B1, GMNN, FKBP5, BDNF, CEBPA, NR4A1, AMH, TPM1, CASP9, IL6, DDIT3, ATF5,
CYP3A4, PPARG, VCL, MMP2, GSK3B, CTNNB1, CXCL1, CALR, LDHA, JUNB, CD36, GSR, H2AX, CASP7, GPX2, ABCC3, RLN1, SOX4, TIPARP, PRDX1, EMP1, SET, PTGER4, RRM2, CCN1,
LAMP3, CCNB2, STUB1, MGST1, TMPO, ADIPOQ, MAPK13, EIF4G2, DUSP1, EDNRB, STEAP4, KIT, TPM2, DNMT3A, MOB3B, AREG, VDAC1, SGK1, NPM1, CDKN2C, MSH2, LTF, PCK1, STOM, DCN,
CCNE1, MYH7, PIM1, EIF4G1, PRODH, BICD2, CCNA2, NOS2, FOXQ1, FAS, PRL, CDKN3, IFNG, CYP2E1, CDC25B, MED1, PDLIM7, CD14, CD44, SLC27A1, OXTR, HDAC1, CDK2, CTSD, PTGIS,
IGFBP7, MELK, ATF2, ALDH2, LMCD1, IER2, QKI, NUF2, NOTCH1, HSP90AB1, GOT1, GPX4, NQO1, GPX1, NUCB2, HSPB3, PGR, CDK1, MMP14, UBE2T, KSR1, ALAS1, CCNE2, NFKBIA, HSPD1,
BMP4, NUMA1, KRT17, SLC2A2, RAB27A, CLYBL, F2RL1, CXCL2, GSTK1, MIF, NGF, DLG4, PLXDC2, CLIP4, JUND, TUBB6, ALDOB, PTGS2, HSPA8, AHR, ABHD3, PMS2, CLDN11, TGFBR2, MAPK8IP1,
WNT11, BAD, GADD45A, CDC25C, NDRG2, TIMP3, POU5F1, HELLS, CDC20, CLDN4, PROM1, RPSA, ANXA2, LGALS7, FASLG, PER1, KRT18, PARP1, ITGA6, DHRS3, MAF, CEBPB, KRT13, STEAP1, UCK2,
TGFA, FZD10, BAZ2A, MCRIP2, MAD2L1, SCD, SFN, DBI, GADD45B, CD74, TRIM24, GALM, NEXN, BCL2L11, PPARGC1A, NEDD9, NCOR1, PDPN, HSPB8, DGAT2, ASCL1, FXYD3, ANGPTL4, IRS1, SLC7A4,
FBXO32, UGCG, CCND3, MYL2, UBE2H, ITGA1, CCT7, ZYX, SLC41A2, S100A10, NR1I2, NGFR, HSPA1A, MEST, SLC15A2, INSIG1, FYN, ANAPC11, AKT2, TUBA1A, KRT15, ME1, TSPAN8, F11R, ACAA2,
ERBB3, DNMT3B, GPNMB, ANP32E, ATP5F1E, CRELD2, ABHD17A, MAST4, G3BP2, SEMA3F, TAF13, CYP17A1, GDNF, PFN2, UBE2L6, VAT1, SEMA3C, CYP1A2, LDHB, SOCS2, IL1A, EGF, CLDN1, XBP1, HDAC3,
EEF1A1, GSTO1, SLC30A1, MCM3, HSD17B8, NEGR1, TUB, WNT6, SNRNP200, GUSB, IGFBP1, EIF3A, RHOU, TMT1A, SOAT1, RPS3, HMGCS1, PTP4A1, JAK1, MAP3K5, AGO2, MMP9, NET1, LRG1, RDX,
PLD1, MRPL15, HSD17B1, ATP5F1B, FST, ATP1B1, UPK3B, CCL8, HTRA2, PMAIP1, KRT19, DNAJA1, SCARB1, PIK3CA, IL12B, CCL2, CASP8, FN1, ATF3, DDIT4, TM4SF1, IFITM3, ARHGDIB, ELAVL1, PABPC1,
TIMP2, FABP4, CXCL8, TSPO, SERPINA1, CXADR, CAD, LIPG, PLK2, KRT7, PSMB10, RRAS2, PEPD, PDCD6, TENM4, MCOLN1, SUSD3, CSN2, RBM47, FASTKD2, HYOU1, NME2, MTSS1, TSHB, KLF4,
CREM, BHLHE40, SIRPA, PXN, PPP1R10, CEP55, KRT6A, NSG1, MFAP5, SPDL1, HDAC2, SLC39A4, PSME1, LY6E, MGP, PNRC1, CSRP3, SOX2, ARG2, DNAJB9, ACHE, HOXA10, UBE2C, NAMPT, SSPN,
CD24, ITGB6, CDH11, FUS, DNAJB6, PHEX, PRMT1, ESPL1, NSDHL, CTSH, P2RY2, HDAC7, SPATS2L, HOXB6, BCAM, LEP, ABCA1, BIRC3, MAP1B, GRB10, CXCL11, IDI1, MBP, AURKB, PTTG1,
SFRP1, TNS1, F2R, SPP1, GRHL1, CLIC3, PDZD2, PLIN5, KBTBD11, TNFRSF1A, TNNC2, TAGLN, FAT1, NR5A1, PROCR, HSD17B3, SRM, PDIA3, PSMB8, SFRP2, SNAI2, HADHB, ALAD, BMP2, NTN4,
CRP, TMEM100, SULF2, KRT5, CRABP2, SERPING1, FOXO3, CYP26B1, RARG, PTGER2, PRSS23, ANGPT1, CDKN2A, MXRA8, PNPO, GPR19, LCK, GEM, CDKN1B, S100A9, EDNRA, GAPDH, INHBB, NFIA, PLAT,
TOP2A, ELAVL2, GDF15, GLIPR2, PSMD13, ANXA8, RALGPS2, ZFP36L1, LGALS3, CASP2, KIF1B, AHNAK, S1PR1, STAT1, AEBP1, CLIC5, CPAP, SLC43A1, PNKD, HECA, TAOK1, HSPA5, TAPBP, HMOX2, THY1,
ARRDC3, MAFF, COL1A1, SOCS1, VCAM1, IL10, NIT1, LGALS4, IDS, ENO3, IKBKG, KLHL24, RRAD, MCM10, ITGB1, ADIPOR2, KRT10, DBP, BIK, HOXA5, GPRC5B, SLC44A4, MATK, RPS4X, APAF1,
CDCA3, PYGL, ATP2B1, TTK, RARA, THBS1, GSTM1, ID3, BLVRB, ETS2, ALCAM, CYCS, MYH6, FOXN3, FAM20C, CD3G, TERT, DUSP6, CANX, MEF2C, TBX3, ZFPM1, FABP1, BAZ1B, CCNG1,
MAPK4, MRAP, ARHGAP22, ABCG2, SEMA3B, MTHFD2, ZWINT, MCM7, SERPINE1, ID1, ACSL1, TH, FASN, LPL, SNX33, ATP5F1A, ALOX5AP, E2F8, GLS, GATA6, KNL1, IRX3, TMEM140, ASPHD1, GSTA1,
HSPB1, AGER, PIR, KITLG, POR, CXCL10, CFD, GRK6, PIK3C2A, NFE2L3, NDUFS3, ARHGAP5, ACP5, GBP2, MRPS18B, FNBP1L, PDLIM3, ACOX1, AFP, KIF11, CYP3A5, PPP1R15A, BCAT2, ACTG1, ELF1,
IFRD2, LITAF, IL1RN, SAMD5, PISD, SPINK4, PTGDS, CPT2, MYL9, DRD1, MAPK9, EDN1, RFC2, NDUFA3, CXXC5, HIBCH, CTSC, MAOA, DES, PDIA4, ALPL, SMAD7, ASS1, CRHR2, NOP58,
XPO1, MAPK7, RAN, SELENBP1, SPHK1, ADAMTS1, NUBP2, UPK1B, MRPS17, SCGB3A1, HMGCR, RAB4B, TXNRD1, STARD4, CAMP, PASK, STIL, ST3GAL6, ZWILCH, OGN, GJB2, AP1S1, VSNL1, HHIP, TARDBP,
CENPK, TRIB3, ARPC2, CXCL13, FOSL2, CTSB, KRAS, GAS6, MGMT, GSTM3, IL33R, ATF4, ABLIM1, DHX9, PPRC1, ZC3H15, DNAJA4, LY6G6C, PALM, FBXO33, CLPS, FUT9, CDC14A, SCEL, CKS2,
IRS2, GATA3, CALM1, MYLK, CAV1, PLEKHF1, UBE2D2, SLC7A8, CD151, DDX3X, SPC24, NCOA2, PKLR, RBP1, IL6ST, PER2, KLF10, HADH, BUB1, MARCKS, GNRH1, NCF2, CSF1, COX6A2, LSR,
CLCA1, PTBP1, RRAS, DDT, TRIM16, SYNJ2, SMARCA2, IL4, ORC1, SAA2, ETFDH, VPS28, PLAC9, SLC4A8, LUZP1, PRKAA1, MAP2K6, TMEM37, EFHD1, FLNC, TRIB2, CCT6A, SDCBP, UGP2, SRSF3,
IRF6, PPP1CB, TYROBP, BRCA2, SQSTM1, CXCL9, DPYSL4, LTBP1, EVI2A, XRCC6, AFF4, FBXO30, MMD, TACSTD2, SPARCL1, BUB1B, SERPINB13, CALCOCO1, TPI1, FADD, ADRA1B, CDKN2B, PLEKHA4, SEMA4F, CAMKK2,
EMP2, HSD17B11, HDAC4, RIOK3, CTTN, RPL31, SGO1, MFAP4, CDKN2D, FGL2, SERPINB2, VLDLR, KIF20A, DHCR24, PLK1, PLAU, UNC5B, BIN1, ENG, CA12, FSCN1, ST13, DTL, HSF1, ACLY,
ATP1A1, TGFB3, ABCC4, CHMP4C, SERF2, SNAPC5, MYL12B, ENC1, SLC30A9, GSTA4, ANKMY2, GTPBP3, RTN2, NIPSNAP3A, SHPRH, ACSS2, DSC2, HNRNPK, GNA13, ABHD4, GPRC5A, SPRR1A, DDIT4L, HSPB6, ITPR3,
TNNC1, PTH1R, FADS2, CKB, PRKAR2B, FSHR, CDK7, THBS2, PDE4B, NFIC, GLIPR1, PDHB, KRT14, GPT2, ERBB4, TBL1XR1, BTG1, HES1, BECN1, HMGB2, GAD1, ADORA2A, TIMP1, IGFBP3, ERCC1,
HBB, PSMC3, IRAK2, SNCAIP, DLK2, LEPROT, MYOZ2, HMGN5, MUC5B, OVOL1, KDR, NFKB1, ALDOA, TTC3, NID1, INHA, CAV2, MTOR, DMBT1, AGR2, PGM1, ETV5, IVD, CCT3, NAT1,
PDGFRA, OCLN, BIRC5, CITED2, LSS, NT5DC2, MRAS, H19, CHAF1B, PCDH7, APLN, BMPR2, PRDX6, MCM2, MSMO1, DHCR7, CASQ2, TMEM204, DTWD1, KCNJ10, SDF4, SPOCK2, HMCN1, PWP2, LDOC1,
SERPINB11, GSTM2, MCM6, PRKCA, KCNN2, ENDOG, GPAT3, COL12A1, RAC2, MRC1, BSG, RETSAT, SLC25A10, ILK, THRA, ACADM, DIO2, GSS, GSTA3, ANP32A, SLCO2A1, GNRHR, LAMC1, FAH, PHLDA1,
MGAT3, SVEP1, NIPSNAP2, BCAS1, MOCS2, MAP2K1, TNFRSF12A, PTGER1, TSC22D1, FMO1, NPC2, DST, PIGA, EIF4A1, C9, FGFR1, SLC2A3, SAA3P, TPD52L1, PTPN6, TUBB2B, CYP2S1, LAMA3, RAB31, AQP1,
CCN2, KLK3, NR4A2, GNAS, ACSS3, AGPAT5, LTV1, RAB5C, TCEA1, LRATD1, MDFIC, AK1, JUP, KIF15, SORT1, IFIT2, GREB1, ABCB4, FKBP11, PPL, RPS19, PPP2R3A, EPB41L3, CBX2, ELF5,
SEC61G, U2AF1, IL1R1, TOR1AIP1, ARCN1, CPXM1, YWHAG, MTUS1, TNFRSF21, CD59, APOE, ACKR3, TST, REEP1, ARHGEF18, NCOR2, P4HA1, FDXR, NIBAN2, SPOCK3, SOX7, ELF3, TMEM116, PIP5K1A, ANGEL1,
PDK4, EGR2, ABCB1, GRB2, SPARC, SERPINA3, EEF1G, LUM, NINJ1, NRARP, GUCY1B1, MAP3K3, SPAG5, SPP2, MYOM1, NRAP, ISG20, PTPN18, KLHDC3, MOK, KIF3C, CTNNA2, MPP1, CFL2, CETN2,
ECI2, MNAT1, GRAMD2B, TFRC, ROCK1, PRIM1, XPC, SHH, FBXO5, CSRP1, TNFRSF19, PGF, MCL1, PIK3R1, PDGFRB, HBEGF, PSMB1, HPX, BAG1, RPL39, OSR1, COPS4, SLC22A23, TMEFF1, ASH1L,
MMP17, CDC73, LMO2, BPGM, LORICRIN, ATP5PB, HSPA9, XIAP, PTCH1, PSMB9, PLTP, CDT1, RSAD2, MLH1, ARG1, HSPH1, ALDH1A1, C1QA, CKS1B, MAPKAPK2, ASAH1, SERPINF1, SFTPB, HAS2, TNFAIP3,
SLC39A8, TNFSF11, HIF1A, OGG1, RUNX2, TUBB2A, ADD3, GPBP1, GDF9, NIPAL2, ARMCX2, MAPK8IP3, RNF146, SUMF1, AIF1L, ORC4, L3MBTL3, GBP3, CIB2, MAP4K1, ARHGEF26, URB2, SMIM3, RPL36, CD5,
AKAP5, GLUL, MDM2, IL23A, MAP2K4, DUSP10, MVP, HTRA1, STMN1, TNFRSF11B, SYNCRIP, RND1, TPX2, TACC3, SLC25A20, SORBS3, SSB, TCEA2, ARIH2, RBM8A, DGKZ, UBE2V2, DMPK, SH3PXD2A, RGS20,
NUCB1, TBC1D1, DYSF, KRT80, EHMT1, KMT2E, SP110, EPHX2, NUCLEOLIN, RFC3, MAP2K3, BMP6, HOMER1, CXCL14, RUNX1, TNFSF10, ARNT, CYBA, APEX1, IL24, MAPK10, OSGIN1, MUC1, MYBL2, MAFG,
LTB, HLA-E, POLD2, RAG1, SIPA1L2, MPC2, P2RY14, WDR6, AP3M1, S100A14, SPR, GNG12, BIRC6, DNER, SRP72, BCL11B, CDCA8, RPL6, DDAH1, SORD, CENPE, RTN4, TLR2, KCNMA1, MMP10,
CSF1R, SC5D, PHLDA3, LIG1, NFIB, MAP2K2, OS9, LIMS1, SLMAP, PILRA, CELSR1, PADI2, TXN, APCDD1, ASNS, CRLS1, B4GALT6, PHLDB2, UXS1, LDB3, ACTA2, DAB2, ADAM28, HEPACAM, GPD1,
SHC1, SPC25, MRPS21, CFLAR, ITGB4, FHL2, PTGS1, TCOF1, WNT10B, DYNLL2, IMPACT, ITPK1, MXD4, EZH1, SP4, CLEC11A, ANXA11, RNF103, PPA2, HSPA4L, CISH, VNN1, TAF9, WNT5A, ERC2,
HIPK1, WLS, LAMC2, CYP2B6, WNT4, RASSF1, DNAJC3, EHD2, CPEB3, ACTN2, FLRT3, FCHSD2, TNKS2, THYN1, MYADM, RGS16, H2AZ2, CMTM6, RORA, TCF21, FZD8, RNF145, RTP4, ETV1, CPLX1,
LFNG, SMN1, SNRPN, RPS13, CKM, APOBEC1, SLC9A1, GCLM, CCNA1, HSPA1B, CAPN1, RND3, BRCA1, CD40LG, IRF7, TGM3, NRIP1, SPTBN1, NOVA1, EIF2AK4, TSPAN5, NEBL, FBL, CITED4, SLC25A36,
NFKBIZ, CPA1, DAAM1, SEC14L2, RPL9, BLVRA, RHBDF1, DGKA, GALR2, PSTK, PFDN5, ASPM, KHDRBS1, SSNA1, MIGA2, SOCS3, ZFAND2A, ALDH6A1, PRC1, PRDX3, RBP4, ACOT1, ISG15, SFPQ, CSF2,
NOS3, GATM, SNAI1, KCNAB1, MR1, BMP7, PNISR, DSG2, ADA, MEG3, PTPRN2, HTRA3, SATB2, TOB2, PALMD, CTPS2, COQ3, RPL24, NUPR1, CRYAB, FCGR2B, SESN1, ERRFI1, MSH6, F3,
RRM1, NFKB2, UBC, CHAC1, SLC1A3, ENO1, TMTC2, THNSL2, DARS1, HSPB7, RPIA, FGF13, ARL6IP1, CDK16, SLC44A1, AKR1C3, PEMT, TFF1, SATB1, SEL1L, SH3BGRL, MXD3, GEMIN4, ARRDC4, STAU2,
DNAJC9, DNAJC2, SNRPB, RPS16, TSEN2, PHF20L1, UGT1A1, PLAUR, ERBB2, E2F1, EREG, CXCL3, APOL6, AUP1, GBA3, PLEKHJ1, HGF, STIP1, KIF2C, INSL3, CCAR1, ZBP1, TRA2B, PGAP2, EHBP1,
EHD4, EIF2B4, SEPTIN11, RLIM, RASA3, NEK4, AGPAT2, PALM2AKAP2, MICAL2, OAS2, LMNB1, NME1, SULT1E1, FADS1, CENPF, MEIS2, PKIA, EIF4EBP2, KHK, GPT, FCGRT, ATM, FOXC1, PTPN12, PTPN21,
CHCHD10, PSMD6, DRAM1, DMGDH, SRPRA, ABCC1, XRCC1, SOX9, BDKRB2, TAT, HSD17B2, C1S, CAPN2, PDIA6, CD9, EIF4E, KIF5B, GCGR, KCNK5, AOC3, VIPR1, DEPDC1B, SELPLG, LACTB2, DAD1,
CD70, CDV3, NHERF2, TPM3, HAL, ALDOC, ACE, UCP2, NPRL2, YAF2, SPECC1L, FBXL8, MLANA, IFT38, LGI3, TUBGCP2, NR4A3, EP300, ATP7B, SKP2, HSPA2, PLG, NFATC4, ANK1, SYNGR1,
RAPH1, MSI2, TGOLN2, MYOG, SF3B1, DPP3, CAMK2G, IER5L, LPP, IRX5, EZR, PTK2B, NR1D1, IL17A, GSTT2, IL1R2, THBD, CYP7A1, ADAM10, ADAM19, GDPD3, LIMCH1, CDC14B, GALNT1, SLIT3,
RASSF4, CPNE8, SLC39A6, RPL13A, COLEC12, RAI14, PCCA, TFF2, PTH, P4HB, GRN, SERPINH1, PARD3, GTPBP2, BMI1, LAMB2, SLC25A30, FANCC, MRPL12, ARL4D, PRDM1, PMVK, RPL32, FETUB, CASP1,
PRICKLE1, ST14, MLLT11, MCF2L, CXCL16, STXBP1, GMPS, C1QC, TTC38, ZNF346, ERH, TMEM203, PIGZ, CAMK2A, ECH1, HTR2C, CDC42, NUDT2, MCM4, LYRM2, MOB3A, GFAP, PDCD4, ANKRD10, SIRT2,
PAK3, EAF2, ERCC6, MYCBP2, SNCG, CSTA, KIF18A, CD3D, ZAP70, CTNNAL1, GPR137B, KRT23, TM4SF4, SERP1, MAPRE1, AACS, GJA4, SMOC2, PTPRE, PLAC8, ITGB8, MBNL1, DNAJB4, GAP43, TYMS,
ENO2, GPC3, XAF1, ARAF, MAP3K14, TMEM158, CENPU, MYL1, TAF1D, MOGAT1, YARS1, NDRG4, ATP6V1B2, LPIN2, SORBS2, SNX12, PTPRVP, SRD5A1, MGLL, LHX4, FOXP3, XKR8, TMOD3, ZNF655, KCTD12,
SNAPC4, TMEM150C, F13A1, RNF32, LBH, MED18, CHGA, MERTK, TMEM178A, LAMA2, TYW3, PROX1, PHIP, BRIX1, EEF1D, UBE2L3, WDHD1, FZD5, PPP1R3B, TPMT, CABLES1, H1-10, HLF, BST2, HJURP,
FGG, CYP7B1, PHB1, CXCL5, ANXA3, TNC, GNA12, TFDP2, SUMO1, SFTPA1, RASL11B, RAD54L, ACBD3, EXOSC2, SPTLC2, CCNH, RIGI, PZP, NRTN, SQOR

Gene set: Ovarian Diseases
Link: http://ctdbase.org/detail.go?type=disease&acc=MESH:D010049
